# relaxation of skeletal muscle (GO:0090076)

Organism: Rattus norvegicus
Source: miEAA, GO Annotations indirect mature

microRNAs (2):
- rno-miR-1-3p
- rno-miR-16-5p
